# Multiple Endocrine Neoplasia Type 2b

Organism: Homo sapiens
Source: DisGeNET, all sources
Class: Neoplastic Process

Score 0.3 or more (1):
RET

Score below 0.1, mostly text-mined (12):
MEN1 CALCA CDKN1B DBH EGFR NTRK1 SOS1 STAT3 CXCR4 CNMD SGSM3 DOCK11

UMLS: C0025269
